GO term: distal tubule development
Species: Gallus gallus
Database: Gene Ontology annotations
Description: The process whose specific outcome is the progression of the distal tubule over time, from its formation to the mature structure. In mammals, the distal tubule is a nephron tubule that begins at the macula densa and extends to the connecting tubule.
Identifier: GO:0072017
Parent terms: is a nephron tubule development
Child terms with annotated genes: thick ascending limb development (1); distal convoluted tubule development (1); distal tubule morphogenesis (3); metanephric distal tubule development (2)
Aspect: biological process
Evidence codes: IEA electronic annotation

Genes annotated directly (2):
- JAG1 (jagged canonical Notch ligand 1): involved in, IEA
- NOTCH1 (notch 1): involved in, IEA

Further genes annotated to more specific terms (4):
POU3F3, PKD1, WNK4, KLHL3
